pronephric glomerulus morphogenesis (GO:0035775)
Danio rerio, FishEnrichr library GO Biological Process GeneRIF

Set type: genes linked to the term through PubMed papers that mention both

Genes (13):
- wt1a (WT1 transcription factor a)
- osr1 (odd-skipped related transcription factor 1)
- kirrel2 (kirre like nephrin family adhesion molecule 2)
- 192346
- notch1a (notch receptor 1a)
- pals1a (protein associated with LIN7 1, MAGUK p55 family member a)
- vhl (von Hippel-Lindau tumor suppressor)
- ponzr1 (plac8 onzin related protein 1)
- mecom (MDS1 and EVI1 complex locus)
- etv4 (ETS variant transcription factor 4)
- bcl2a (BCL2 apoptosis regulator a)
- mt-co2 (cytochrome c oxidase II, mitochondrial)
- tp53 (tumor protein p53)
